Gene list: Null pituitary adenoma ORPHA:314790
Species: Homo sapiens
Database: Enrichr library Orphanet Augmented 2021
Set type: genes associated with a disease
Resource: http://www.orphadata.org/

Genes (102):
- ACD (ACD shelterin complex subunit and telomerase recruitment factor)
- ADCK5 (aarF domain containing kinase 5)
- ADISSP (adipose secreted signaling protein)
- ADRM1 (ADRM1 26S proteasome ubiquitin receptor)
- AIP (AHR interacting HSP90 co-chaperone)
- ARHGDIA (Rho GDP dissociation inhibitor alpha)
- B3GAT3 (beta-1,3-glucuronyltransferase 3)
- BOP1 (BOP1 ribosomal biogenesis factor)
- CCDC124 (coiled-coil domain containing 124)
- CCDC22 (CCC complex scaffolding subunit CCDC22)
- CDK2AP2 (cyclin dependent kinase 2 associated protein 2)
- CLPP (caseinolytic mitochondrial matrix peptidase proteolytic subunit)
- COASY (Coenzyme A synthase)
- COPE (coat protein complex I subunit epsilon)
- CPSF1 (cleavage and polyadenylation specific factor 1)
- CTU2 (cytosolic thiouridylase subunit 2)
- DCAF15 (DDB1 and CUL4 associated factor 15)
- DDX41 (DEAD-box helicase 41)
- DDX49 (DEAD-box helicase 49)
- DOHH (deoxyhypusine hydroxylase)
- DUS3L (dihydrouridine synthase 3 like)
- ECSIT (ECSIT signaling integrator)
- EEFSEC (eukaryotic elongation factor, selenocysteine-tRNA specific)
- EIF3G (eukaryotic translation initiation factor 3 subunit G)
- EXOSC5 (exosome component 5)
- FAAP100 (FA core complex associated protein 100)
- FAM174C (family with sequence similarity 174 member C)
- FARSA (phenylalanyl-tRNA synthetase subunit alpha)
- FBXL6 (F-box and leucine rich repeat protein 6)
- FPGS (folylpolyglutamate synthase)
- GLI4 (GLI family zinc finger 4)
- GPS1 (G protein pathway suppressor 1)
- HGH1 (HGH1 cochaperone)
- HSF1 (heat shock transcription factor 1)
- HSPBP1 (HSPA (Hsp70) binding protein 1)
- INTS5 (integrator complex subunit 5)
- KLHL17 (kelch like family member 17)
- LMF2 (lipase maturation factor 2)
- LYPLA2 (lysophospholipase 2)
- MCRS1 (microspherule protein 1)
- MEN1 (menin 1)
- METTL26 (methyltransferase like 26)
- MIIP (migration and invasion inhibitory protein)
- MLST8 (MTOR associated protein MLST8)
- MOSPD3 (motile sperm domain containing 3)
- MPG (N-methylpurine DNA glycosylase)
- MRPL28 (mitochondrial ribosomal protein L28)
- MRPL38 (mitochondrial ribosomal protein L38)
- MRPS2 (mitochondrial ribosomal protein S2)
- MRPS34 (mitochondrial ribosomal protein S34)
- NAA80 (N-alpha-acetyltransferase 80, NatH catalytic subunit)
- NCLN (nicalin)
- NDOR1 (NADPH dependent diflavin oxidoreductase 1)
- NELFB (negative elongation factor complex member B)
- NOC4L (nucleolar complex associated 4 homolog)
- PAXX (PAXX non-homologous end joining factor)
- POLRMT (RNA polymerase mitochondrial)
- PPP1CA (protein phosphatase 1 catalytic subunit alpha)
- PPP1R35 (protein phosphatase 1 regulatory subunit 35)
- PQBP1 (polyglutamine binding protein 1)
- PRPF31 (pre-mRNA processing factor 31)
- PTGES2 (prostaglandin E synthase 2)
- RBM42 (RNA binding motif protein 42)
- RCE1 (Ras converting CAAX endopeptidase 1)
- RFXANK (regulatory factor X associated ankyrin containing protein)
- RHOT2 (ras homolog family member T2)
- RNF126 (ring finger protein 126)
- RPL18 (ribosomal protein L18)
- RPL8 (ribosomal protein L8)
- RPUSD1 (RNA pseudouridine synthase domain containing 1)
- SAC3D1 (SAC3 domain containing 1)
- SART1 (spliceosome associated factor 1, recruiter of U4/U6.U5 tri-snRNP)
- SCAMP3 (secretory carrier membrane protein 3)
- SCYL1 (SCY1 like pseudokinase 1)
- SF3A2 (splicing factor 3a subunit 2)
- SIRT6 (sirtuin 6)
- SLC52A2 (solute carrier family 52 member 2)
- SLC75A1 (solute carrier family 75 member 1)
- SNAPC2 (small nuclear RNA activating complex polypeptide 2)
- SNRPA (small nuclear ribonucleoprotein polypeptide A)
- SSNA1 (SS nuclear autoantigen 1)
- TBL3 (transducin beta like 3)
- TELO2 (telomere maintenance 2)
- THAP7 (THAP domain containing 7)
- TMUB1 (transmembrane and ubiquitin like domain containing 1)
- TOR2A (torsin family 2 member A)
- TRABD (TraB domain containing)
- TRAF2 (TNF receptor associated factor 2)
- TRIM28 (tripartite motif containing 28)
- TRMT1 (tRNA methyltransferase 1)
- TRMT2A (tRNA methyltransferase 2A)
- TUT1 (terminal uridylyl transferase 1, U6 snRNA-specific)
- WDR18 (WD repeat domain 18)
- WDR24 (WD repeat domain 24)
- YDJC (YdjC chitooligosaccharide deacetylase homolog)
- YJU2 (YJU2 splicing factor homolog)
- ZBTB45 (zinc finger and BTB domain containing 45)
- ZFPL1 (zinc finger protein like 1)
- ZNF408 (zinc finger protein 408)
- ZNF581 (zinc finger protein 581)
- ZNHIT2 (zinc finger HIT-type containing 2)
- ZNRD2 (zinc ribbon domain containing 2)
